Organism: Homo sapiens
Source: Harmonizome dataset SynGO Synaptic Gene Annotations
Set type: biological term
Association: gene-biological terms associations from curated gene annotations
Measurement: association by literature curation

Genes (13):
- CTNND2 (catenin delta 2)
- DLG1 (discs large MAGUK scaffold protein 1)
- DLG2 (discs large MAGUK scaffold protein 2)
- DLG3 (discs large MAGUK scaffold protein 3)
- DLG4 (discs large MAGUK scaffold protein 4)
- DLGAP1 (DLG associated protein 1)
- FOXM1 (forkhead box M1)
- MAGI2 (membrane associated guanylate kinase, WW and PDZ domain containing 2)
- PPFIA2 (PPFI scaffold protein A2)
- SHANK1 (SH3 and multiple ankyrin repeat domains 1)
- SHANK2 (SH3 and multiple ankyrin repeat domains 2)
- SHANK3 (SH3 and multiple ankyrin repeat domains 3)
- TANC2 (tetratricopeptide repeat, ankyrin repeat and coiled-coil containing 2)

Set: structural constituent of postsynaptic density
